T cells, Islets
Mus musculus, singleCellBase

Papers: Beta Cell Dedifferentiation Induced by IRE1alpha Deletion Prevents Type 1 Diabetes
Tissue: Islets

Markers, PMID 32220307 (1):
- Cd247 (CD247 antigen)
